Mycobacterium tuberculosis, susceptibility
Homo sapiens, GenCC gene-disease validity submissions

Identifier: MONDO:0000070

Genes (1):
- SLC11A1 (solute carrier family 11 member 1): limited (autosomal dominant, PanelApp Australia) PMID:35140349
